# oenocyte development

Organism: Drosophila melanogaster
Source: Gene Ontology annotations
Aspect: biological process
Evidence codes: IGI genetic interaction; IMP mutant phenotype

The process whose specific outcome is the progression of the oenocyte over time, from its formation to the mature structure. The oenocytes are large secretory cells found in clusters underlying the epidermis of larval abdominal segments.

Genes annotated directly (8):
- abd-A (abdominal A): involved in, IMP PMID:12050142
- ato (atonal): involved in, IMP PMID:12050142
- crn (crooked neck): involved in, IMP PMID:17178401
- exd (extradenticle): involved in, IMP PMID:12050142
- how (held out wings): involved in, IMP PMID:17178401
- rho (rhomboid): involved in, IGI with abd-A PMID:12050142; IMP PMID:12050142
- salm (spalt major): involved in, IMP PMID:11171397
- spi (spitz): involved in, IGI with abd-A PMID:12050142; IMP PMID:12050142

Identifier: GO:0007438
Parent terms: is a cell development; part of oenocyte differentiation
